# decreased protein phosphorylation during cellular response to calcium ion

Organism: Schizosaccharomyces pombe
Source: PomBase single-locus phenotype annotations

A cellular process phenotype observed in the vegetative growth phase of the life cycle in which the phosphorylation of one or more specific proteins, or of specific protein sites, occurs to a lower extent than normal during a cellular response to calcium ions.

Genes whose perturbation gives this phenotype (1):
- ckk2 (calcium/calmodulin-dependent (CaMKK) protein kinase kinase Ckk2/Ppk34): ckk2delta (deletion, Western blot assay) PMID:25081204

Identifier: FYPO:0004476
Synonyms: decreased protein phosphorylation during cellular response to calcium; decreased protein phosphorylation during cellular response to calcium ion during vegetative growth; reduced protein phosphorylation during cellular response to calcium ion
Parent terms: is a decreased protein phosphorylation during vegetative growth
